# L-glutamine:sodium symporter activity

Organism: Macaca mulatta
Source: Gene Ontology annotations
Aspect: molecular function
Evidence codes: IEA electronic annotation

Enables the transfer of a solute or solutes from one side of a membrane to the other according to the reaction: L-glutamine(out) + Na+(out) = L-glutamine(in) + Na+(in).

Genes annotated directly (1):
- SLC38A7 (solute carrier family 38 member 7): enables, IEA

Identifier: GO:0140902
Synonyms: glutamine:sodium symporter activity; sodium:glutamine symporter activity; sodium:L-glutamine symporter activity
Parent terms: is a neutral L-amino acid:sodium symporter activity; is a L-glutamine transmembrane transporter activity; is a alanine:sodium symporter activity
